INSM1 (INSM transcriptional repressor 1)
Homo sapiens, ChEA3 tissue library, liver

Content: genes co-expressed with the factor in samples of this tissue

Co-expressed genes (300):
LBX1 RAX ADAMTS18 DCHS1 HIF3A BHLHE23 APLN OLIG2 TNFRSF10B HOXA10 LCN9 MMRN1 AKAP12 SSXP10 HOXA11 CCDC140 PTTG1IP MAGED4B PKDCC TXNDC5 PDIA6 HOXD11 PAX3 UNCX ADGRG6
FEZF1 PDIA3 HOXD13 LAMA4 FAM174B CRIM1 SPINT1 EPB41L3 TINAGL1 CDX2 HOXA9 R3HDM2P1 MAGED1 PVR HSP90B1 CYMP C1QL2 RPRM COL4A5 PCDH10 FBLIM1 ELAPOR2 S100A13 SLC32A1 RPS20P31
CRELD1 DDOST DNASE1 AFP EPHA8 FMOD CASK MORF4L2 PLEKHH1 HNRNPA1P27 SNAPC1 DNAH11 GGT3P HEPACAM2 GGTLC5P DRAXINP1 CALR PDIA4 PLOD2 HSPD1P16 LGI4 HEPH ZNF761 TMEM50B KDM5C
COL4A6 MIA-RAB4B RP11-420K14.1 SEC31A LRCH2 SLC1A3 EHD4 HS6ST2 POU4F1 EBF4 TBC1D3K FLNB SPINK1 NEUROG2 IGF2BP2 MANF FAM9A KBTBD11-OT1 HYOU1 HOXD8 GOLM1 P3H1 EPAS1 FLRT3 IHH
TMED9 MAGED2 ANAPC4 LHFPL2 HSPA5 COL8A2 STX3 VCP CDC50A SLC25A36 NAP1L4P1 TRPC4 ISX VN1R51P CXCL17 FEV OR8Q1P EGFL7 GATA6 DNAJB11 APBB1 RP5-1187M17.10 VWF AC226119.4 RAB15
MEST ZG16 GLCE ZNF223 DIPK1B NECTIN2 TOP3B MEP1A SMARCA1 MOSPD1 RFX6 NFE2L3 ZNF204P GAS2L1P2 MECOM PGF FAM219B NRDC MYEF2 TCEAL9 GPC3 EDN1 SI CAPRIN2 ASXL1
LOX ESRP1 AK4 CLDN6 GP2 SLC7A11 BCAR1 IGSF3 FYRD1 CRELD2 MS4A18 ZDHHC13 USP11 CH17-248H7.2 TSPYL2 MTCH1 ZNF558 CH17-296N19.1 NEU1 SURF4 LAMA1 NKX6-1 BCR PRDX4 EPCAM
IGF2BP3 HOOK3 ACVRL1 MOV10 DOCK3 STT3A LRATD1 ZBTB40 CPA2 LRRC1 SINHCAF RBM17P3 OFD1 FLRT2 PGM3 HNRNPA1P64 CLDN18 RP11-460B17.1 TSPAN18 PRSS46P NEDD4L RP11-216N14.10 TYRO3 ENTPD4 NSUN7
MYRFL DAGLA RP11-460N11.2 DNAJC10 SNX25 BRICD5 PTPRM DUOX2 DDIT3 SALL4 PLXNA4 GULP1 DUSP13B UBE2Q2 CAV1 PRKCSH ZNF415 GFPT1 TOP6BL ZMYM3 MYO3A RRM2B ERMP1 RPN2 ZNF165
LRRC41 GOLGA3 BNIP5 LAMB2 RCN2 MARCKS ENPP7P9 KSR2 CTPS2 ZNF432 TFCP2L1 ZNF160 MOGS TRNP1 ZNF177 GLG1 ECE1 GLS NDNF VANGL2 RP11-331F4.4 OOSP2 SKP2 TRPV6 CTD-2331H12.5
SLC29A2 OCLN ZNF614 CKAP4 ACLY SETD6P1 STARD4 CDK16 RAB3D PPP4R1 PGAP6 GALNT1 HOXD3 PWWP3B DUSP9 OTX2 AC013268.3 SMS MERTK CNTNAP3 MYOF RELL1 GBF1 WSB1 CNKSR1
PDIA5 EFEMP1 BCORL1 APLP2 IL37 STT3B BAX CPT1B RCBTB1 KLHL1 CAPN12 GATA5 RARB HOXA6 ALDH18A1 SPART ALPK3 GGTLC3 ITM2C ASIC2 BIN1 C1orf116 MIS12 ANO9 RP11-561N12.8
